Epiglottitis
Homo sapiens, Harmonizome dataset DISEASES Text-mining Gene-Disease Association Evidence Scores 2025

An upper respiratory tract disease which involves inflammation of the epiglottis due to infection. Haemophilus influenzae type B is the most common bacterial causative agent, although some cases are attributable to Streptococcus pneumoniae or Streptococcus pyogenes. The infection can cause the epiglottis to either obstruct or completely close off the windpipe. Epiglottitis typically affects children, and is associated with fever, difficulty in swallowing, drooling, hoarseness of voice, and stridor. (Human Disease Ontology, DOID_9398)

Set type: disease
Association: gene-disease associations from automated text-mining of biomedical literature
Measurement: association by text-mining

Genes (26):
CRP MDFIC CD248 SERPING1 DHRS2 KNG1 IL23A ACE ZNF425 CD4 GPT SUCLG2 PIM2 STPG1 ALB ACE2 CD82 TIRAP F2 TRMO AP3B1 SDR39U1 EPYC SAMD9L ATP12A
ATP4A
